Disease: myocardial infarction
Species: Mus musculus
Database: Rat Genome Database disease ontology annotations
Description: A coronary artery disease characterized by myocardial cell death (myocardial necrosis) due to prolonged ischaemia.
Identifier: DOID:5844
Synonyms: Cardiovascular Stroke; cardiovascular strokes; heart attack; Heart Attacks; LRP8-RELATED CONDITION; Myocardial Infarct
Parent terms: is a coronary artery disease; is a Myocardial Ischemia
Child terms with annotated genes: anterolateral myocardial infarction (2); ST Elevation Myocardial Infarction (5); Coronary Artery Disease, Autosomal Dominant 2 (2); No-Reflow Phenomenon (3); Cardiogenic Shock (8); Coronary Artery Disease, Autosomal Dominant 1 (1); acute myocardial infarction (53); myocardial stunning (4)
Evidence codes: EXP inferred from experiment; IAGP association of genotype and phenotype; IDA direct assay; IEP expression pattern; IMP mutant phenotype; ISO sequence orthology

Genes annotated directly (413):
- Abcc6: ISO from ClinVar PMID:10811882
- Ace: ISO from CTD PMID:1328889; ISO from GAD PMID:15118671; ISO PMID:21975128 | susceptibility, ISO PMID:7555560 | treatment, ISO PMID:15671045; ISO PMID:23959549
- Ace2: ISO PMID:15671045 | treatment, ISO PMID:23959549
- Acta2: ISO from CTD PMID:24358288
- Acvr2a: IEP PMID:32427381
- Acvr2b: IEP PMID:32427381
- Adamts1: ISO PMID:15625312
- Add1: ISO PMID:17082469
- Adipoq: disease progression, ISO PMID:21326342
- Adipor1: IEP PMID:16415076
- Adipor2: IEP PMID:16415076
- Adora1: ISO from CTD PMID:12160945
- Adora3: ISO from CTD PMID:12160945
- Adra2b: ISO PMID:12535806
- Adrb1 (adrenergic receptor, beta 1): ISO from GAD PMID:15118671; ISO PMID:17143192
- Adrb2: ISO PMID:12400771 | susceptibility, ISO PMID:15520258
- Ager: ISO PMID:19910580 | susceptibility, ISO PMID:16728681
- Agt: ISO PMID:11393670; ISO from GAD PMID:15118671; ISO from CTD PMID:16413583; 1 more | susceptibility, ISO PMID:17299437
- Agtr1a: ISO from GAD PMID:15118671; ISO PMID:9652322 | susceptibility, ISO PMID:16061119
- Ahsg (alpha-2-HS-glycoprotein): ISO PMID:19029462
- Aimp1: ISO PMID:14732363
- Ak1: treatment, ISO PMID:22229508
- Akt1: ISO PMID:20352476; ISO PMID:20467748
- Aldh2: ISO PMID:12452318
- Alox5ap (arachidonate 5-lipoxygenase activating protein): ISO PMID:14770184; ISO from GAD PMID:15118671
- Ang: ISO PMID:18462761
- Angpt1: ISO PMID:15364619
- Angpt2: ISO PMID:16714360
- Anxa5: ISO PMID:16501019; ISO PMID:8814351 | susceptibility, ISO PMID:12200370
- Apex1: susceptibility, ISO PMID:18712175
- Apoa1: ISO from GAD PMID:15118671; ISO PMID:20176799; ISO from ClinVar PMID:25741868 | treatment, ISO PMID:31734577
- Apoa4: ISO from GAD PMID:15118671 | susceptibility, ISO PMID:7958503
- Apob: ISO from GAD PMID:15118671
- Apoc3: ISO from GAD PMID:15118671; ISO from ClinVar PMID:25741868
- Apoe: ISO PMID:10090925; ISO from CTD PMID:10587578; ISO from GAD PMID:15118671 | susceptibility, ISO PMID:17217375
- Apoh: ISO PMID:12826288; ISO PMID:15322656
- Atg7: ISO PMID:24427319
- Atm: IMP PMID:24358288; ISO from CTD PMID:24358288
- Atp1a1: ISO from CTD PMID:29702141
- Atp5f1d (ATP synthase F1 subunit delta): ISO PMID:29300489 | treatment, ISO PMID:23809007
- Atp5po: treatment, IDA PMID:24692845
- Avpr1a: ISO PMID:16423716
- Bak1: ISO from CTD PMID:29122578
- Bax: ISO from CTD PMID:20079142
- Bcl2 (B cell leukemia/lymphoma 2): ISO from CTD PMID:19027736
- Bcl2l1: ISO PMID:17467744; ISO from CTD PMID:20079142
- Bdkrb1: ISO PMID:12489796
- Bdkrb2: ISO PMID:12489796
- Becn1: ISO from CTD PMID:20079142 | treatment, ISO PMID:20079142
- Birc5: ISO PMID:15081314
- Bnip3 (BCL2/adenovirus E1B interacting protein 3): ISO PMID:24427319
- Brap: ISO from CTD PMID:19198608
- Brinp3: susceptibility, ISO PMID:18430236
- C1qtnf6: ISO PMID:25962701
- C3: ISO PMID:16996480 | treatment, ISO PMID:31734577
- C7: ISO PMID:15724448
- C8a: ISO PMID:7515561
- C8b: ISO PMID:7515561
- Cacybp: ISO PMID:16440310
- Camk2d (calcium/calmodulin-dependent protein kinase II, delta): treatment, ISO PMID:26067684
- Casp1: ameliorates, ISO PMID:33389498 | severity, IMP PMID:17303764
- Casp3: ISO from CTD PMID:25450231 | ameliorates, ISO PMID:28622474 | treatment, ISO PMID:27904666
- Casr: ISO PMID:22527939
- Cat: ISO PMID:14575298; ISO from CTD PMID:21600015
- Cav3: ISO PMID:12566108; ISO PMID:29438664
- Ccl2: ISO PMID:16116069; ISO PMID:18459941 | treatment, ISO PMID:18753699
- Ccl5: ISO PMID:18954648
- Ccn1: IEP PMID:15117851; ISO PMID:15117851
- Ccn2 (cellular communication network factor 2): ISO PMID:18167060 | treatment, ISO PMID:29849775
- Ccna2: ISO PMID:23634243
- Ccr2: ISO PMID:12719858; ISO PMID:12853162
- Ccr3 (C-C motif chemokine receptor 3): ISO PMID:18954648
- Cct7: ISO from ClinVar PMID:24213632
- Cd14 (CD14 antigen): ISO PMID:10195920; ISO PMID:14587643
- Cd36: severity, ISO PMID:22128087
- Cd40lg: ISO PMID:17635572
- Cd59b: ISO PMID:7515561
- Cdkn1b: IMP PMID:22492676 | treatment, ISO PMID:22492676
- Cfl1: treatment, ISO PMID:24292258
- Cftr: IMP PMID:23221371
- Chi3l1: ISO PMID:18480670
- Ciita: susceptibility, ISO PMID:15821736
- Ckb: ISO from CTD PMID:12359538
- Ckm: ISO from CTD PMID:12359538
- Clu: treatment, ISO PMID:20854280
- Col1a1: treatment, ISO PMID:25636075
- Col3a1: treatment, ISO PMID:25636075
- Col4a1 (collagen, type IV, alpha 1): susceptibility, ISO PMID:18077766
- Col6a2: ISO PMID:29399125
- Col6a3: ISO PMID:30226566
- Creb1: ISO from CTD PMID:19027736
- Crem: ISO from CTD PMID:19027736
- Crp: ISO PMID:21046814; ISO PMID:22446866; ISO PMID:9761079
- Cs: IEP PMID:34416105 | severity, ISO PMID:1877670
- Csf2: ISO PMID:21326109
- Csf3: treatment, ISO PMID:15639484
- Csnk2a1: ISO PMID:15090263
- Csnk2b: ISO PMID:15090263
- Ctla4: ISO PMID:17652883
- Ctsb: ISO PMID:19958779
- Cxcl12: ISO PMID:11820456; ISO PMID:19187644
- Cyba: ISO PMID:11243862; ISO PMID:18762777
- Cybb: ISO PMID:11243862
- Cyp11b2: ISO PMID:18689429
- Cyp1b1: ameliorates, ISO PMID:33389498
- Cyp2j6: susceptibility, ISO PMID:17126841
- Cyp2j9: susceptibility, ISO PMID:17126841
- Cyp2r1: ISO PMID:29804528
- Dab2: ISO PMID:20666606; ISO PMID:21762377
- Dab2ip: ISO from CTD PMID:20622881 | onset, ISO PMID:20622881
- Dag1: treatment, ISO PMID:12034665
- Dcn: ISO PMID:16311904
- Ddit3: ISO from CTD PMID:25450231
- Dgkz: ISO from CTD PMID:17071729
- Dvl1 (dishevelled segment polarity protein 1): ISO PMID:15256074
- Dyrk1a: treatment, ISO PMID:26067684
- Ece1: ISO PMID:9607404
- Edn1: ISO PMID:10573185 | severity, ISO PMID:17893002
- Edn2: ISO PMID:10573185
- Ednra (endothelin receptor type A): ISO PMID:12524016
- Ednrb: ISO PMID:12524016
- Egln1: ISO PMID:16765982
- Egln3: ISO PMID:16765982
- Epas1: ISO PMID:15247145; ISO PMID:18484163
- Ephb1: ameliorates, ISO PMID:28622474
- Ephx2: IMP PMID:19716829
- Epo: ISO from CTD PMID:19337937 | treatment, ISO PMID:21415704
- Epor: ISO PMID:21415704
- Erbb2: treatment, ISO PMID:26892146
- Erbb4: treatment, ISO PMID:26892146
- Esr1: ISO from OMIM; ISO from CTD PMID:14600184; ISO from GAD PMID:15118671; 1 more
- F12: susceptibility, ISO PMID:16411408
- F13a1 (coagulation factor XIII, A1 subunit): ISO from OMIM; ISO from ClinVar PMID:11057856; ISO PMID:12480694; 1 more
- F2: ISO from CTD PMID:10027711 | susceptibility, ISO PMID:12480694
- F3: treatment, ISO PMID:21229253
- F5: ISO from CTD PMID:9531249 | susceptibility, ISO PMID:15131548
- F7: ISO from CTD; ISO from OMIM; ISO from ClinVar PMID:10862079; 2 more | susceptibility, ISO PMID:9420338
- Fabp3: ISO PMID:8326460
- Fga: treatment, ISO PMID:31734577
- Fgb: ISO from GAD PMID:15118671; ISO PMID:9437197
- Fgf1: treatment, ISO PMID:24200746
- Fgfr1: IEP PMID:17439742
- Fgfr2: ameliorates, IMP PMID:19358330
- Fgg: treatment, ISO PMID:31734577
- Fis1: ISO PMID:24427319
- Flt1: ISO PMID:16714360
- Flt3l: treatment, IDA PMID:24184252
- Fn1 (fibronectin 1): ISO PMID:19695229
- Fos: ISO PMID:27601012
- Fto: IEP PMID:29997116; ISO PMID:20031593; ISO PMID:26772723 | treatment, IMP PMID:29997116
- Fzd2: ISO PMID:9142123
- G6pdx: treatment, ISO PMID:20462747
- Gata4: ISO from CTD PMID:20200331 | treatment, ISO PMID:23948075
- Gatm: IEP PMID:31972362
- Gch1: treatment, ISO PMID:26192027; ISO PMID:32782412
- Gclc (glutamate-cysteine ligase, catalytic subunit): ISO from CTD PMID:12598062; ISO PMID:12598062; ISO from ClinVar PMID:25741868 | susceptibility, ISO from OMIM
- Gclm: ISO from ClinVar; ISO from CTD PMID:12081989 | susceptibility, ISO from OMIM
- Ggt1: ISO from CTD PMID:19419996
- Gh (growth hormone): treatment, ISO PMID:12500159
- Ghrh: treatment, ISO PMID:24373935
- Gja1: ISO PMID:22841862; ISO PMID:22969867 | treatment, ISO PMID:29428663
- Gja4: ISO PMID:15982495
- Gja5: treatment, ISO PMID:29428663
- Gp1ba: ISO PMID:15269835
- Gp6: ISO PMID:12417295 | onset, ISO PMID:11571236 | sexual dimorphism, ISO PMID:11571236 | susceptibility, ISO PMID:11571236 | treatment, ISO PMID:22814400
- Gpt (glutamic pyruvic transaminase, soluble): treatment, ISO PMID:32026788
- Gpx1: susceptibility, ISO PMID:14573732
- Grin2b: ISO from ClinVar PMID:25741868
- Gsk3b: ISO from CTD PMID:16716347 | treatment, ISO PMID:16565311
- Gsn: ISO PMID:9142022 | ameliorates, ISO PMID:28622474
- Gsr: treatment, ISO PMID:25119867
- Gstk1: ISO PMID:33762941
- Gucy1a1: ISO from ClinVar PMID:24213632
- H19: ameliorates, ISO PMID:33389498
- Hadh: ISO PMID:11481570
- Hamp: ISO PMID:19615879
- Hfe: susceptibility, ISO PMID:10491370
- Hgf: ISO PMID:12419930 | treatment, ISO PMID:16570015
- Hif1a: ISO PMID:15247145; ISO PMID:18484163 | ameliorates, ISO PMID:28622474 | treatment, ISO PMID:15999059
- Hmgb1: ISO from CTD PMID:21113057 | treatment, ISO PMID:23188125
- Hmox1 (heme oxygenase 1): ISO PMID:12392996; ISO PMID:20925964
- Hp (haptoglobin): ISO from CTD PMID:16597321; ISO PMID:2613263 | susceptibility, ISO PMID:3990081
- Hsd11b1: IMP PMID:28522730 | ameliorates, IMP PMID:26465199
- Hsd11b2 (hydroxysteroid 11-beta dehydrogenase 2): ISO from CTD PMID:17587755; ISO PMID:17587755
- Hspa5: ISO from CTD PMID:25450231
- Hspd1 (heat shock protein 1 (chaperonin)): ISO PMID:17202668
- Icam1: ISO from CTD PMID:10070497 | treatment, ISO PMID:23139358
- Ifna2: ISO from CTD PMID:3597002
- Igf1: ISO PMID:19295919 | severity, ISO PMID:16635594
- Igf1r: ISO PMID:8682060
- Il10 (interleukin 10): ISO from CTD PMID:15883752 | susceptibility, ISO PMID:15466015
- Il17a: ISO PMID:23096364
- Il18: ameliorates, ISO PMID:33389498
- Il18bp: ISO PMID:19805173
- Il1b (interleukin 1 beta): ISO from CTD PMID:11743230; ISO PMID:23143013; ISO PMID:23237935 | ameliorates, ISO PMID:33389498
- Il1rn (interleukin 1 receptor antagonist): ISO from CTD PMID:18474815
- Il4ra: ISO PMID:10807530
- Il6: ISO from CTD PMID:15883752 | treatment, ISO PMID:31734577
- Il6ra: ISO PMID:12123772
- Inhba: IEP PMID:32427381; ISO PMID:14993131
- Inhbb: IEP PMID:32427381
- Isl1: IDA PMID:22727192 | ameliorates, ISO PMID:29482621
- Itga2 (integrin alpha 2): ISO PMID:10194421 | susceptibility, ISO PMID:16697311
- Itga3: ISO PMID:19041328
- Itgam: treatment, IEP PMID:29933226
- Itgb1: treatment, ISO PMID:28367125
- Itgb3: ISO PMID:12600920; ISO from ClinVar PMID:14629479; ISO PMID:20846430; 1 more | susceptibility, ISO PMID:10531147
- Itih4: ISO PMID:10486281
- Jak2: susceptibility, ISO PMID:22749532
- Kcnj2: treatment, ISO PMID:23647964
- Kcnk2: ISO PMID:21683547
- Kcnn4: susceptibility, ISO PMID:19644414
- Kdm5b (lysine demethylase 5B): ameliorates, IMP PMID:36481938
- Kdm6a: ISO PMID:30887465
- Kdr: ISO PMID:16698275 | treatment, ISO PMID:25936512
- Kif6: ISO PMID:18222354; ISO from CTD PMID:21943003 | treatment, ISO PMID:20403483
- Klf13 (Kruppel-like transcription factor 13): ISO from CTD PMID:29122578
- Klk1 (kallikrein 1): ISO from CTD PMID:12411458
- Lamp2: ISO PMID:24427319
- Lcat: ISO PMID:16640830
- Lcn2: ameliorates, IMP PMID:27800610
- Ldha: ISO from CTD PMID:3279722
- Ldlr (low density lipoprotein receptor): ISO from ClinVar PMID:10570905; ISO from GAD PMID:15118671
- Lefty1: ameliorates, IMP PMID:33409963
- Lgals2: ISO from ClinVar; ISO from CTD PMID:15129282 | susceptibility, ISO from OMIM; ISO PMID:15129282
- Lgals3: ISO from CTD PMID:29769800
- Lipg: susceptibility, ISO PMID:17526978
- Lox: IDA PMID:14553832
- Lpl: susceptibility, ISO PMID:18823627
- Lrp1: susceptibility, ISO PMID:12402342
- Lrp8: ISO from CTD; ISO from ClinVar PMID:25741868 | onset, ISO PMID:17847002 | susceptibility, ISO from OMIM
- Lrpap1: susceptibility, ISO PMID:12394648
- Lta: ISO from ClinVar; ISO from CTD PMID:12426569; ISO PMID:12426569 | severity, ISO PMID:23398946 | susceptibility, ISO from OMIM
- Map1lc3a: treatment, ISO PMID:20079142
- Map3k5: treatment, ISO PMID:22635076
- Map3k7: ISO PMID:16183734 | treatment, ISO PMID:27121011
- Mapk1: ISO PMID:15653762
- Mapk14: ameliorates, IEP PMID:33409963
- Mapk8: ameliorates, ISO PMID:28622474
- Mdh2: ISO PMID:9753871
- Mdk: ISO PMID:9568069
- Mef2c: treatment, ISO PMID:23948075
- Meox2: ISO PMID:24155330
- Mesp1: treatment, ISO PMID:32550911
- Mff: ISO from CTD PMID:23867156 | treatment, IMP PMID:23867156
- Mfn2: treatment, ISO PMID:20886221
- Mgp: susceptibility, ISO PMID:11073842
- Mia3: ISO from CTD PMID:19198609
- Miat: ISO from CTD PMID:17066261 | susceptibility, ISO from OMIM
- Mif: ISO PMID:11589847; ISO PMID:12704210
- Mip: ISO from ClinVar PMID:25741868
- Mir125b-2: ISO from CTD PMID:29122578
- Mir143: IEP PMID:28887629; ISO PMID:29728596
- Mir145a (microRNA 145a): ISO from CTD PMID:29956747 | ameliorates, ISO PMID:32890431 | treatment, IEP PMID:30146700
- Mir155: treatment, IMP PMID:31207208
- Mir196a-2: ISO PMID:32092393; ISO PMID:38013659 | onset, ISO PMID:32799231
- Mir208a (microRNA 208a): ISO PMID:26861724 | treatment, IMP PMID:26688617
- Mir223: ISO PMID:29608885
- Mir25: IEP PMID:28887629
- Mir30a (microRNA 30a): treatment, ISO PMID:29849775
- Mir30c-1: ISO from CTD PMID:34217758
- Mir30e: ISO PMID:25950484
- Mir320: treatment, IMP PMID:19380620
- Mir423: ISO from CTD PMID:24253456; ISO PMID:38013659
- Mir499: ISO PMID:32092393
- Mir761: ISO from CTD PMID:23867156
- Mlxipl: susceptibility, ISO PMID:24448738
- Mmp13: ISO PMID:15782494
- Mmp14: ISO PMID:16461815
- Mmp1a (matrix metallopeptidase 1a (interstitial collagenase)): ISO PMID:11179039; ISO PMID:15009768; ISO PMID:19797822; 1 more | susceptibility, ISO PMID:16210545
- Mmp1b: ISO PMID:11179039; ISO PMID:15009768; ISO PMID:19797822; 1 more | susceptibility, ISO PMID:16210545
- Mmp2: ISO PMID:10773235; ISO PMID:11179039; ISO from CTD PMID:16310260
- Mmp3: ISO PMID:15467919
- Mmp7: IAGP PMID:16769909
- Mmp9: IDA PMID:14729404; IEP PMID:25520329; ISO PMID:15118287; 3 more | susceptibility, ISO PMID:17893005
- Mstn: IEP PMID:32427381
- mt-Nd2: ISO PMID:15262184
- mt-Tl1: ISO from ClinVar PMID:10799437
- Mthfr: ISO PMID:10090925 | susceptibility, ISO PMID:19272686
- Mtor: ISO PMID:20352476 | treatment, ISO PMID:23773982
- Mx1 (MX dynamin-like GTPase 1): ISO PMID:29399125
- Myh6: ISO PMID:15090263
- Myh7: ISO from CTD PMID:11743230; ISO PMID:15090263
- Ncam1: IEP PMID:19853610; ISO PMID:23462508
- Ndufb5: treatment, IEP PMID:24692845
- Nfe2l2: IMP PMID:24915518 | treatment, ISO PMID:23290949
- Nfkbia: treatment, ISO PMID:19616538
- Ngf: ISO PMID:20360245 | treatment, ISO PMID:20360245
- Nlk: ISO PMID:26861724
- Nlrp3: ameliorates, ISO PMID:33389498
- Nono (non-POU-domain-containing, octamer binding protein): ameliorates, IDA PMID:35247074
- Nos2: ISO from CTD PMID:10090345; ISO PMID:11399901; ISO PMID:15221344 | treatment, ISO PMID:26192027
- Nos3: ISO from CTD PMID:10510054; ISO PMID:11903359; ISO PMID:12362496; 3 more | susceptibility, ISO PMID:10531147 | treatment, IEP PMID:29311930
- Npm1 (nucleophosmin 1): IEP PMID:21444791
- Nppa: ISO from CTD PMID:11743230; ISO PMID:12514664; ISO PMID:16087130
- Nppb: ISO PMID:17256064; ISO PMID:17639095; ISO PMID:19858735
- Npr1: susceptibility, ISO PMID:14646971
- Nr1h3: susceptibility, ISO PMID:21903943
- Nr3c2: ISO from CTD PMID:16413583
- Nrg1: treatment, ISO PMID:24200746; ISO PMID:26892146; ISO PMID:27993643
- Nrip1: ISO from CTD PMID:22503866
- Olr1: ISO from ClinVar; ISO from CTD PMID:12646194 | susceptibility, ISO from OMIM; ISO PMID:12646194
- Opa1: treatment, ISO PMID:20886221
- Oprd1 (opioid receptor, delta 1): ISO PMID:12798419; ISO PMID:15076225
- Oprk1 (opioid receptor, kappa 1): ISO PMID:15076225
- P2ry12: ISO from CTD PMID:19334620
- Pappa: ISO from CTD PMID:11586954 | susceptibility, ISO PMID:17700210
- Parp1: IEP PMID:21282286
- Pcsk2: ISO PMID:20036365
- Pde3a: ISO from CTD PMID:19027736
- Pde5a: ISO PMID:17339532
- Pdgfd: ISO PMID:21767547; ISO from CTD PMID:41871475
- Pebp1: ISO PMID:17089028
- Pecam1: ISO PMID:15488875 | onset, ISO PMID:11795274
- Pgf: IDA PMID:20649603; ISO PMID:21329947; ISO PMID:22114497
- Phactr1: ISO from CTD PMID:19198609; ISO PMID:26098115; ISO PMID:33460763 | severity, ISO PMID:26086777 | susceptibility, ISO PMID:19198609; ISO PMID:25738804; ISO PMID:25838425
- Phlda3: ISO from CTD PMID:34351043
- Pik3cg: IMP PMID:20056919
- Pla2g7: ISO PMID:19644070
- Plat: ISO from CTD PMID:10171637; ISO PMID:11848437 | treatment, ISO PMID:7994806
- Plau: ISO PMID:17653104; ISO from CTD PMID:1908371; ISO PMID:20518747; 1 more
- Plaur: ISO PMID:12393744; ISO PMID:20952728
- Plcb1: ISO PMID:9521338
- Plcb3: ISO PMID:9521338
- Pln: ISO from CTD PMID:16026515 | treatment, ISO PMID:23781262; ISO PMID:26067684
- Pon1: ISO PMID:10610741; ISO PMID:10978258
- Postn: ISO PMID:24212842
- Ppara: ISO PMID:18549840
- Ppargc1a: ISO PMID:22087236; ISO from CTD PMID:22503866; ISO PMID:22503866
- Prkce: IEP PMID:28887629; ISO from CTD PMID:16782078
- Prkd1 (protein kinase D1): treatment, ISO PMID:26064267
- Proc: ISO PMID:10936861
- Psma6: ISO from CTD PMID:16845397 | susceptibility, ISO from OMIM
- Ptgis: ISO PMID:12040339; ISO PMID:19040046; ISO PMID:19327107 | susceptibility, ISO PMID:19046748
- Ptgs2: ISO PMID:15138244
- Ptn: ISO PMID:17925408
- Rad50: treatment, ISO PMID:15623426
- Ranbp1: ISO PMID:25341891
- Rbp4: ISO PMID:25142320
- Reg1: ISO PMID:15778284
- Ren1: ISO from CTD PMID:1668233 | susceptibility, ISO PMID:1759997
- Retn: ISO PMID:18997620
- Rora: ISO PMID:29399125
- Rps6kb1: ISO PMID:16540832
- Ryr1: ISO PMID:12824280
- S100b: ISO PMID:19910580; ISO from CTD PMID:9788975
- Sdc1 (syndecan 1): ISO PMID:9237025
- Sdc4: ISO PMID:11372670
- Sell: ISO from CTD PMID:10070497
- Selp: ISO PMID:12165563; ISO PMID:21162967; ISO PMID:21567088 | susceptibility, ISO PMID:17391113
- Serpine1: ISO PMID:16053971 | susceptibility, ISO PMID:12477941
- Sfrp2 (secreted frizzled-related protein 2): IMP PMID:19079247; ISO PMID:19109969
- Sh2b3: ISO from CTD PMID:19198610
- Shh (sonic hedgehog signaling molecule): treatment, ISO PMID:20052412
- Sirt1: ISO PMID:20089851
- Sirt3: treatment, ISO PMID:24471974
- Slc27a1: ISO PMID:17034771
- Slc27a6 (solute carrier family 27 (fatty acid transporter), member 6): ISO PMID:17034771
- Slpi: treatment, ISO PMID:23361363
- Smad2: ameliorates, IEP PMID:33409963 | treatment, ISO PMID:11087260
- Smad3: ameliorates, IEP PMID:33409963
- Smad4: treatment, ISO PMID:11087260
- Socs1: ISO PMID:16377761
- Sod1: IDA PMID:11864929; ISO from CTD PMID:21600015 | treatment, ISO PMID:22006090
- Sod2: ISO from CTD PMID:12160945; ISO PMID:14575298; ISO PMID:9250167
- Sod3: ISO PMID:14592844
- Sparc (secreted acidic cysteine rich glycoprotein): ISO PMID:12826287
- Spp1: IDA PMID:14500723; ISO PMID:12939547
- Srsf1: treatment, ISO PMID:26067684
- Tbx3: ISO PMID:19341743
- Tbx5: treatment, ISO PMID:23948075
- Tek: ISO PMID:16714360
- Tfpi: ISO PMID:14656922; ISO PMID:15630488 | treatment, ISO PMID:21229253
- Tgfb1: ISO from GAD PMID:15118671; ISO from CTD PMID:16310260; ISO PMID:27121011 | susceptibility, ISO PMID:16543493
- Tgfb2: ISO PMID:14575314
- Tgfbr1: ISO PMID:10198196
- Tgfbr2: ISO PMID:10198196
- Thbd: ISO from CTD PMID:10627464
- Thbs1: ISO PMID:16179730
- Timp2: ISO from CTD PMID:24358288
- Tlr4: ISO PMID:15864121; ISO PMID:18549840
- Tm6sf2 (transmembrane 6 superfamily member 2): ISO from CTD PMID:24633158
- Tnc: ISO PMID:11454990
- Tnf: ISO PMID:11399901; ISO from CTD PMID:15883752; ISO PMID:21362018
- Tnfrsf11b: ISO PMID:15926884
- Tnfrsf12a: ISO from CTD PMID:20082609
- Tnfrsf14: ISO PMID:18353719
- Tnfrsf1a: ISO PMID:15117889; ISO PMID:20651834; ISO PMID:21362018
- Tnfrsf1b: ISO PMID:21362018
- Tnfsf11: ISO PMID:18298349
- Tnfsf4: ISO from CTD; ISO PMID:15750594 | susceptibility, ISO from OMIM
- Tnni3: ISO from CTD PMID:12359538
- Tnnt2 (troponin T2, cardiac): ISO PMID:15226628
- Trem1 (triggering receptor expressed on myeloid cells 1): ameliorates, IMP PMID:25840803; ISO PMID:25840803 | disease progression, ISO PMID:25840803
- Trp53: EXP from CTD PMID:24358288
- Trpv1: ISO PMID:27671317
- Ttn: ISO PMID:12221049
- Txn1: ISO PMID:14677813
- Txnrd1: ISO PMID:18515646
- Ubd: ISO PMID:29438664
- Uts2: ISO PMID:15549273
- Uts2r: ISO PMID:15549273
- Vcan: ISO PMID:16311904
- Vdac1: ISO from CTD PMID:25488258
- Vdac2: treatment, ISO PMID:20601275
- Vegfa: ISO PMID:10652191; ISO PMID:11399901 | treatment, ISO PMID:25936512
- Vegfb: ISO PMID:17975666
- Vwf: ISO PMID:19435557
- Wdr12: ISO from CTD PMID:19198609
- Wrn: ISO PMID:9021029
- Xrcc3: susceptibility, ISO PMID:18712175
- Ybx1: ISO PMID:16002047
- Zeb2: ISO PMID:24155330

Shown not to apply (20):
- F5 : no association, ISO PMID:10590188
- Th (tyrosine hydroxylase): no association, ISO PMID:16139102
- Itga2 : no association, ISO PMID:15227729
- Pecam1 : no association, ISO PMID:15265022
- Alox5ap : no association, ISO PMID:19046748
- Kif6 : no association, ISO PMID:19371834; ISO PMID:20927332; ISO PMID:26997531
- Cd14 : no association, ISO PMID:17436151
- Anxa5 : no association, ISO PMID:16025836
- Apoc3 : no association, ISO PMID:10428310
- Phactr1 : no association, ISO PMID:33460763
- Apoa4 : no association, ISO PMID:10428310
- Ciita : no association, ISO PMID:17183695
- Agtr1a : no association, ISO PMID:9857918
- Add1 : no association, ISO PMID:16420563
- Itgb3 : no association, ISO PMID:9716140
- Gp6 : no association, ISO PMID:20723028
- Lta : no association, ISO PMID:15175864
- Apoa1 : no association, ISO PMID:10428310
- Hfe : no association, ISO PMID:12850485
- Lrp8 : no association, ISO PMID:18592168

Further genes annotated to more specific terms (45):
- Abcb1a (ATP-binding cassette, sub-family B member 1A)
- Actb (actin, beta)
- Ahcy (S-adenosylhomocysteine hydrolase)
- Arhgap17 (Rho GTPase activating protein 17)
- Atp2a2 (ATPase, Ca++ transporting, cardiac muscle, slow twitch 2)
- Atp5mc2 (ATP synthase membrane subunit c locus 2)
- Cacng4 (calcium channel, voltage-dependent, gamma subunit 4)
- Cad (carbamoyl-phosphate synthetase 2, aspartate transcarbamylase, and dihydroorotase)
- Casp7 (caspase 7)
- Cdh5 (cadherin 5)
- Creld1 (cysteine-rich with EGF-like domains 1)
- Ctnnb1 (catenin beta 1)
- Dram1 (DNA-damage regulated autophagy modulator 1)
- Dsc2 (desmocollin 2)
- Gata5 (GATA binding protein 5)
- Gata6 (GATA binding protein 6)
- Gpx3 (glutathione peroxidase 3)
- Idh2 (isocitrate dehydrogenase 2 (NADP+), mitochondrial)
- Ifng (interferon gamma)
- Ifngr2 (interferon gamma receptor 2)
- Ikbkg (inhibitor of kappaB kinase gamma)
- Il1rl1 (interleukin 1 receptor-like 1)
- Il33 (interleukin 33)
- Il4 (interleukin 4)
- Jup (junction plakoglobin)
- Lrp6 (low density lipoprotein receptor-related protein 6)
- Malat1 (metastasis associated lung adenocarcinoma transcript 1 (non-coding RNA))
- Mef2a (myocyte enhancer factor 2A)
- Mir126a (microRNA 126a)
- Mir146 (microRNA 146)
- Mir17 (microRNA 17)
- Mir21a (microRNA 21a)
- mt-Co2 (cytochrome c oxidase II, mitochondrial)
- Pf4 (platelet factor 4)
- Plcg1 (phospholipase C, gamma 1)
- Ppbp (pro-platelet basic protein)
- Pten (phosphatase and tensin homolog)
- Rhoa (ras homolog family member A)
- Rit2 (Ras-like without CAAX 2)
- Sdha (succinate dehydrogenase complex, subunit A, flavoprotein (Fp))
- Sdhb (succinate dehydrogenase complex, subunit B, iron sulfur (Ip))
- Serping1 (serine (or cysteine) peptidase inhibitor, clade G, member 1)
- Sqstm1 (sequestosome 1)
- Tbx1 (T-box 1)
- Zeb1 (zinc finger E-box binding homeobox 1)
